Organism: Homo sapiens
Source: Enrichr library miRTarBase 2017
Set type: experimentally supported targets of a microRNA
Resource: http://mirtarbase.mbc.nctu.edu.tw/

Genes (75):
- ABCG8 (ATP binding cassette subfamily G member 8)
- ADGRL1 (adhesion G protein-coupled receptor L1)
- AKT1S1 (AKT1 substrate 1)
- ANKLE1 (ankyrin repeat and LEM domain containing 1)
- AOC1 (amine oxidase copper containing 1)
- BARX2 (BARX homeobox 2)
- CBY1 (chibby 1, beta catenin antagonist)
- CCNF (cyclin F)
- CERS1 (ceramide synthase 1)
- CLDN4 (claudin 4)
- COL1A1 (collagen type I alpha 1 chain)
- COX6B1 (cytochrome c oxidase subunit 6B1)
- DMRT2 (doublesex and mab-3 related transcription factor 2)
- E2F1 (E2F transcription factor 1)
- ELK1 (ETS transcription factor ELK1)
- FADS6 (fatty acid desaturase 6)
- FBXL18 (F-box and leucine rich repeat protein 18)
- FBXW8 (F-box and WD repeat domain containing 8)
- FGF19 (fibroblast growth factor 19)
- GDE1 (glycerophosphodiester phosphodiesterase 1)
- GRK3 (G protein-coupled receptor kinase 3)
- HIC2 (HIC ZBTB transcriptional repressor 2)
- HLA-B (major histocompatibility complex, class I, B)
- INAFM1 (InaF motif containing 1)
- KBTBD12 (kelch repeat and BTB domain containing 12)
- LARP1 (La ribonucleoprotein 1, translational regulator)
- MAP1S (microtubule associated protein 1S)
- MAP4 (microtubule associated protein 4)
- MED28 (mediator complex subunit 28)
- MKNK2 (MAPK interacting serine/threonine kinase 2)
- MLEC (malectin)
- MRPL17 (mitochondrial ribosomal protein L17)
- NACC1 (nucleus accumbens associated 1)
- NCOA3 (nuclear receptor coactivator 3)
- NFIC (nuclear factor I C)
- NRBP1 (nuclear receptor binding protein 1)
- ORC5 (origin recognition complex subunit 5)
- ORC6 (origin recognition complex subunit 6)
- PHF19 (PHD finger protein 19)
- PIAS4 (protein inhibitor of activated STAT 4)
- PKM (pyruvate kinase M1/2)
- PLCD1 (phospholipase C delta 1)
- PLXND1 (plexin D1)
- POLR3G (RNA polymerase III subunit G)
- POM121C (POM121 transmembrane nucleoporin C)
- POU2F3 (POU class 2 homeobox 3)
- PRX (periaxin)
- RAD54L2 (RAD54 like 2)
- RAPGEF1 (Rap guanine nucleotide exchange factor 1)
- RNF4 (ring finger protein 4)
- SCAF4 (SR-related CTD associated factor 4)
- SEC22C (SEC22 homolog C, vesicle trafficking protein)
- SENP2 (SUMO specific peptidase 2)
- SKI (SKI proto-oncogene)
- SLC12A7 (solute carrier family 12 member 7)
- SLC2A8 (solute carrier family 2 member 8)
- SLC35H1 (solute carrier family 35 member H1)
- SLC39A11 (solute carrier family 39 member 11)
- SLC7A1 (solute carrier family 7 member 1)
- SLC7A5 (solute carrier family 7 member 5)
- SPTBN2 (spectrin beta, non-erythrocytic 2)
- STK11 (serine/threonine kinase 11)
- TAF8 (TATA-box binding protein associated factor 8)
- TBC1D28 (TBC1 domain family member 28)
- TECPR2 (tectonin beta-propeller repeat containing 2)
- TIAL1 (TIA1 cytotoxic granule associated RNA binding protein like 1)
- TIMM8B (translocase of inner mitochondrial membrane 8 homolog B)
- TMEM109 (transmembrane protein 109)
- TMEM127 (transmembrane protein 127)
- TMEM91 (transmembrane protein 91)
- TRIM28 (tripartite motif containing 28)
- UBALD2 (UBA like domain containing 2)
- WARS1 (tryptophanyl-tRNA synthetase 1)
- WBP2 (WW domain binding protein 2)
- ZSCAN25 (zinc finger and SCAN domain containing 25)

Gene set: hsa-miR-6829-5p
